GO term: D-allose 6-phosphate isomerase activity
Species: Escherichia coli K-12
Database: Gene Ontology annotations
Description: Catalysis of the reaction: D-allose-6-phosphate = D-allulose-6-phosphate.
Identifier: GO:0008786
Parent terms: is a intramolecular oxidoreductase activity, interconverting aldoses and ketoses
Aspect: molecular function
Evidence codes: IDA direct assay; IEA electronic annotation; IMP mutant phenotype

Genes annotated directly (1):
- rpiB (allose-6-phosphate isomerase/ribose-5-phosphate isomerase B): enables, IMP PMID:10559180; IDA PMID:18640127; IEA
